Centrally nucleated skeletal muscle fibers
Homo sapiens, Human Phenotype Ontology gene annotations

An abnormality in which the nuclei of sarcomeres take on an abnormally central localization (or in which this feature is found in an increased proportion of muscle cells).

Identifier: HP:0003687
Synonyms: Central nuclei; Centralised nuclei; Centralised sarcomeric nuclei; Centralized nuclei; Centralized sarcomeric nuclei; Centrally nucleated skeletal muscle fibres
Parent terms: is a Abnormal muscle fiber morphology

Genes with this phenotype in their diseases (68):
- MICU1 (mitochondrial calcium uptake 1): Proximal myopathy with extrapyramidal signs (ORPHA:401768, frequent)
- RRM1 (ribonucleotide reductase catalytic subunit M1): progressive external ophthalmoplegia with mitochondrial dna deletions, autosomal recessive 6 (OMIM:620647, 1/4)
- UNC45B (unc-45 myosin chaperone B): myofibrillar myopathy 11 (OMIM:619178, 1/1)
- HSPB8 (heat shock protein family B (small) member 8): myopathy, myofibrillar, 13, with rimmed vacuoles (OMIM:621078, 5/5)
- SMPX (small muscle protein X-linked): myopathy, distal, 7, adult-onset, X-linked (OMIM:301075, 3/7)
- SYNE2 (spectrin repeat containing nuclear envelope protein 2): Emery-Dreifuss muscular dystrophy 5, autosomal dominant (OMIM:612999, 1/1)
- ORAI1 (ORAI calcium release-activated calcium modulator 1): Tubular aggregate myopathy (ORPHA:2593, frequent)
- COL6A2 (collagen type VI alpha 2 chain): Ullrich congenital muscular dystrophy 1B (OMIM:620727, 1/1); Bethlem myopathy 1B (OMIM:620725, 2/2)
- HNRNPA2B1 (heterogeneous nuclear ribonucleoprotein A2/B1): inclusion body myopathy with early-onset Paget disease with or without frontotemporal dementia 2 (OMIM:615422, 2/2)
- MB (myoglobin): myopathy, sarcoplasmic body (OMIM:620286, 12/14)
- DNM2 (dynamin 2): Autosomal dominant centronuclear myopathy (ORPHA:169189, very frequent); autosomal dominant centronuclear myopathy (OMIM:160150, 5/6); fetal akinesia-cerebral and retinal hemorrhage syndrome (OMIM:615368, 1/2)
- SIL1 (SIL1 nucleotide exchange factor): Marinesco-Sjogren syndrome (OMIM:248800)
- POMT1 (protein O-mannosyltransferase 1): POMT1-related limb-girdle muscular dystrophy R11 (ORPHA:86812, frequent)
- TPM2 (tropomyosin 2): congenital myopathy 23 (OMIM:609285, 4/7)
- CAV3 (caveolin 3): distal myopathy Tateyama type (OMIM:614321, 1/1)
- SCN4A (sodium voltage-gated channel alpha subunit 4): congenital myopathy 22A, classic (OMIM:620351, 1/1)
- JAG1 (jagged canonical Notch ligand 1): Charcot-Marie-Tooth disease, axonal, Type 2HH (OMIM:619574, 1/1)
- TOR1AIP1 (torsin 1A interacting protein 1): autosomal recessive limb-girdle muscular dystrophy type 2Y (OMIM:617072, 1/1)
- MYH7 (myosin heavy chain 7): myopathy, myosin storage, autosomal recessive (OMIM:255160); myopathy, myosin storage, autosomal dominant (OMIM:608358)
- ADGRG6 (adhesion G protein-coupled receptor G6): lethal congenital contracture syndrome 9 (OMIM:616503, 1/4)
- CCDC78 (coiled-coil domain containing 78): congenital myopathy with internal nuclei and atypical cores (OMIM:614807, 2/3)
- TPM3 (tropomyosin 3): congenital myopathy 4A, autosomal dominant (OMIM:255310)
- MLIP (muscular LMNA interacting protein): myopathy with myalgia, increased serum creatine kinase, and with or without episodic rhabdomyolysis 1 (OMIM:620138, 1/1)
- RYR3 (ryanodine receptor 3): congenital myopathy 20 (OMIM:620310, 1/1)
- MATR3 (matrin 3): amyotrophic lateral sclerosis type 21 (OMIM:606070, 3/6)
- ACTA1 (actin alpha 1, skeletal muscle): Scapulohumeroperoneal Myopathy (OMIM:616852)
- CACNA1S (calcium voltage-gated channel subunit alpha1 S): congenital myopathy 18 (OMIM:620246, 2/9)
- MAP3K20 (mitogen-activated protein kinase kinase kinase 20): myopathy, centronuclear, 6, with fiber-type disproportion (OMIM:617760, 4/4)
- DTNA (dystrobrevin alpha): myopathy with myalgia, increased serum creatine kinase, and with or without episodic rhabdomyolysis 2 (OMIM:620971, 7/8)
- HNRNPA1 (heterogeneous nuclear ribonucleoprotein A1): inclusion body myopathy with early-onset Paget disease with or without frontotemporal dementia 3 (OMIM:615424)
- PYROXD1 (pyridine nucleotide-disulphide oxidoreductase domain 1): myofibrillar myopathy 8 (OMIM:617258, 5/9)
- CAVIN1 (caveolae associated protein 1): congenital generalized lipodystrophy type 4 (OMIM:613327, 5/5)
- CASQ1 (calsequestrin 1): Tubular aggregate myopathy (ORPHA:2593, frequent)
- ANXA11 (annexin A11): inclusion body myopathy and brain white matter abnormalities (OMIM:619733)
- TRIM32 (tripartite motif containing 32): autosomal recessive limb-girdle muscular dystrophy type 2H (OMIM:254110)
- PLIN4 (perilipin 4): vacuolar Neuromyopathy (OMIM:601846)
- RYR1 (ryanodine receptor 1): Autosomal recessive centronuclear myopathy (ORPHA:169186, occasional); Autosomal dominant centronuclear myopathy (ORPHA:169189, very frequent); central core myopathy (OMIM:117000, 2/2); 3 more
- SMN1 (survival of motor neuron 1, telomeric): spinal muscular atrophy, type IV (OMIM:271150, 1/1)
- TUBA4A (tubulin alpha 4a): congenital myopathy 26 (OMIM:621225, 1/2)
- TWNK (twinkle mtDNA helicase): sensory ataxic neuropathy, dysarthria, and ophthalmoparesis (OMIM:607459, 1/7)
- GUK1 (guanylate kinase 1): mitochondrial DNA depletion syndrome-21 (OMIM:621071, 2/2)
- POLG (DNA polymerase gamma, catalytic subunit): sensory ataxic neuropathy, dysarthria, and ophthalmoparesis (OMIM:607459, 1/7)
- MYF6 (myogenic factor 6): Autosomal dominant centronuclear myopathy (ORPHA:169189, very frequent)
- HMGCR (3-hydroxy-3-methylglutaryl-CoA reductase): muscular dystrophy, limb-girdle, autosomal recessive 28 (OMIM:620375, 3/3)
- DPM3 (dolichyl-phosphate mannosyltransferase subunit 3, regulatory): muscular dystrophy-dystroglycanopathy type B15 (OMIM:618992, 1/1)
- ATP2A2 (ATPase sarcoplasmic/endoplasmic reticulum Ca2+ transporting 2): Rhabdomyolysis 2 (OMIM:621236, 2/2)
- MYOT (myotilin): myofibrillar myopathy 3 (OMIM:609200, 1/1)
- POPDC1 (popeye domain cAMP effector 1): autosomal recessive limb-girdle muscular dystrophy type 2X (OMIM:616812, 1/1)
- FXR1 (FMR1 autosomal homolog 1): myopathy, congenital proximal, with minicore lesions (OMIM:618823)
- CFL2 (cofilin 2): nemaline myopathy 7 (OMIM:610687, 2/2)
- TRIM63 (tripartite motif containing 63): hypertrophic cardiomyopathy 31 (OMIM:621270, 1/1)
- ALG2 (ALG2 alpha-1,3/1,6-mannosyltransferase): congenital myasthenic syndrome 14 (OMIM:616228, 1/2)
- JPH1 (junctophilin 1): congenital myopathy 25 (OMIM:620964, 1/2)
- SELENON (selenoprotein N): rigid spine muscular dystrophy 1 (OMIM:602771, 8/8)
- BIN1 (bridging integrator 1): Autosomal recessive centronuclear myopathy (ORPHA:169186, occasional); Autosomal dominant centronuclear myopathy (ORPHA:169189, very frequent); myopathy, centronuclear, 2 (OMIM:255200, 4/4)
- TNPO3 (transportin 3): autosomal dominant limb-girdle muscular dystrophy type 1F (OMIM:608423)
- OBSCN (obscurin, cytoskeletal calmodulin and titin-interacting RhoGEF): rhabdomyolysis, susceptibility to, 1 (OMIM:620235, 1/5)
- STIM1 (stromal interaction molecule 1): Tubular aggregate myopathy (ORPHA:2593, frequent)
- CAPN3 (calpain 3): muscular dystrophy, limb-girdle, autosomal dominant 4 (OMIM:618129)
- TTN (titin): Autosomal recessive centronuclear myopathy (ORPHA:169186, occasional); Tibial muscular dystrophy (ORPHA:609, frequent); early-onset myopathy with fatal cardiomyopathy (OMIM:611705, 5/5)
- SPEG (striated muscle enriched protein kinase): Autosomal recessive centronuclear myopathy (ORPHA:169186, occasional); myopathy, centronuclear, 5 (OMIM:615959, 3/3)
- SYNE1 (spectrin repeat containing nuclear envelope protein 1): arthrogryposis multiplex congenita 3, myogenic type (OMIM:618484, 2/2)
- PACSIN3 (protein kinase C and casein kinase substrate in neurons 3): congenital myopathy 27 (OMIM:621343, 1/2)
- GGPS1 (geranylgeranyl diphosphate synthase 1): muscular dystrophy, congenital hearing loss, and ovarian insufficiency syndrome (OMIM:619518, 9/9)
- MTMR14 (myotubularin related protein 14): Autosomal dominant centronuclear myopathy (ORPHA:169189, very frequent); autosomal dominant centronuclear myopathy (OMIM:160150, 5/6)
- TRIP4 (thyroid hormone receptor interactor 4): congenital muscular dystrophy-respiratory failure-skin abnormalities-joint hyperlaxity syndrome (OMIM:617066, 3/3); Congenital muscular dystrophy-respiratory failure-skin abnormalities-joint hyperlaxity syndrome (ORPHA:486815, frequent)
- MTM1 (myotubularin 1): X-linked centronuclear myopathy (ORPHA:596, frequent)
- COL6A1 (collagen type VI alpha 1 chain): Bethlem myopathy 1A (OMIM:158810, 1/1)
